BL9162 (CARD11)
Homo sapiens, Harmonizome dataset NURSA Protein Complexes

Set type: protein complex
Association: protein-protein complex associations by identification of protein in complex recovered using IP-MS
Measurement: protein complex by immuno-precipitation followed by mass spectrometry

Genes (79):
TARDBP ATP6V1A DDX17 TBC1D4 RPLP2 KDM1A RPS4Y2 HSPA2 TUBB DOCK5 HSPD1 PHKB HSP90AA1 YEATS2 ACTG1 RFC5 CKAP5 HSPA1L CUX1 PPFIA1 DNTTIP1 MBD2 U2AF1 HTN3 RPL11
HSPA6 HSPA8 IRF2BP2 MBD3 RCOR1 EEF1A2 RBBP7 CDK2AP1 C4B ATP6V1B2 PRKDC MYH9 TOP2B TUBB6 PPFIA2 KIF20B MTA3 GATAD2B HNRNPM ZGRF1 HNRNPU LOC100132069 DDX39A TUBB4B TANK
CHD5 HEATR1 PHKA2 TUBB2A TBK1 AKAP8 FLNA COMTD1 HDAC1 H4C1 HSPA1B OR7D4 PHF5A MTA2 CBR1 HDAC2 TOP2A ZBTB26 RBBP4 GATAD2A TUBA3E SMU1 LMNA DCD DNAH14
RPL8 ITGA8 SNU13 HSPA5
